GO term: glutamyl-tRNA(Gln) amidotransferase complex
Species: Mus musculus
Database: Gene Ontology annotations
Description: A protein complex that possesses glutamyl-tRNA(Gln) amidotransferase activity, and therefore creates Gln-tRNA by amidating Glu-tRNA; usually composed of 3 subunits: A, B, and C. Note that the C subunit may not be required in all organisms.
Identifier: GO:0030956
Parent terms: is a intracellular protein-containing complex; is a catalytic complex
Aspect: cellular component
Evidence codes: IBA biological aspect of ancestor; IEA electronic annotation; ISO sequence orthology

Genes annotated directly (3):
- Gatb (glutamyl-tRNA amidotransferase subunit B): part of, IBA; IEA; ISO
- Gatc (glutamyl-tRNA amidotransferase subunit C): part of, IBA; IEA; ISO
- Qrsl1 (glutaminyl-tRNA synthase (glutamine-hydrolyzing)-like 1): part of, IEA; IBA; ISO
